ITCH
Homo sapiens, Enrichr library BioPlex 2017

Set type: proteins that physically interact with the named protein or belong to its complex
Resource: http://bioplex.hms.harvard.edu/

Genes (15):
- ARRDC1 (arrestin domain containing 1)
- ARRDC3 (arrestin domain containing 3)
- CPSF6 (cleavage and polyadenylation specific factor 6)
- ENTREP1 (endosomal transmembrane epsin interactor 1)
- ENTREP3 (endosomal transmembrane epsin interactor 3)
- GRAP2 (GRB2 related adaptor protein 2)
- ILDR1 (immunoglobulin like domain containing receptor 1)
- LDLRAD4 (low density lipoprotein receptor class A domain containing 4)
- SARAF (store-operated calcium entry associated regulatory factor)
- SPART (spartin)
- TMEM171 (transmembrane protein 171)
- TMEM255A (transmembrane protein 255A)
- TMEM51 (transmembrane protein 51)
- TMEM92 (transmembrane protein 92)
- WBP1 (WW domain binding protein 1)
